# mitochondrial envelope

Organism: Arabidopsis thaliana
Source: Gene Ontology annotations
Aspect: cellular component
Further genes annotated only to more specific terms: 424
Evidence codes: IBA biological aspect of ancestor; IDA direct assay; IEA electronic annotation; TAS traceable author statement

The double lipid bilayer enclosing the mitochondrion and separating its contents from the cell cytoplasm; includes the intermembrane space.

Genes annotated directly (14):
- AAC1 (ADP/ATP carrier 1): located in, TAS PMID:12084057
- AAC2 (ADP/ATP carrier 2): located in, TAS PMID:12084057
- AOX2 (alternative oxidase 2): located in, IDA PMID:11434463
- AT1G52710 (Rubredoxin-like superfamily protein): located in, IEA
- AT1G80230 (Rubredoxin-like superfamily protein): located in, IEA
- AT3G15640 (Rubredoxin-like superfamily protein): located in, IEA
- BCS1 (cytochrome BC1 synthesi): located in, IDA PMID:25227923
- COQ3 (coenzyme Q 3): located in, IDA PMID:9628017
- FBA8 (Aldolase superfamily protein): located in, IDA PMID:12953116
- GAPC1 (glyceraldehyde-3-phosphate dehydrogenase C subunit 1): located in, IDA PMID:12953116
- iPGAM1 (Phosphoglycerate mutase, 2,3-bisphosphoglycerate-independent): located in, IDA PMID:12953116
- LOS2 (Enolase): located in, IDA PMID:12953116
- PAP2: is active in, IBA | located in, IDA PMID:22751362
- PAP9 (purple acid phosphatase 9): is active in, IBA

Identifier: GO:0005740
Parent terms: is a organelle envelope; part of mitochondrion
Child terms with annotated genes: mitochondrial permeability transition pore complex (5); mitochondrial intermembrane space (31); mitochondrial membrane (416)
